Organism: Drosophila melanogaster
Source: Alliance of Genome Resources disease annotations
Evidence codes: IEA electronic annotation

Associated genes (2):
- CalpA (Calpain-A): implicated via orthology, IEA based on CAPN1 (Hsa)
- CalpB (Calpain-B): implicated, CEA (P{TRiP.JF01983}unspecified) PMID:27153400 | implicated via orthology, IEA based on CAPN1 (Hsa)

Disease: hereditary spastic paraplegia 76
A hereditary spastic paraplegia that has material basis in mutation in the CAPN1 gene on chromosome 11q13.
Identifier: DOID:0110821
Synonyms: autosomal recessive hereditary spastic paraplegia-76; autosomal recessive spastic paraplegia 76; autosomal recessive spastic paraplegia type 76; spastic paraplegia-76; SPG76; spinocerebellar ataxia, CAPN1-related
Parent terms: is a autosomal recessive disease; is a hereditary spastic paraplegia
